Panel: Sick sinus syndrome
Organism: Homo sapiens
Source: PanelApp Australia gene panels (green: diagnostic grade; amber: borderline; red: low evidence)
Parent terms: is a Cardiovascular disorders

Genes on the panel (4):
- GNB2 (G protein subunit beta 2): red, (monoallelic; Sick sinus syndrome 4, MIM#	619464) PMID:28219978
- HCN4 (hyperpolarization activated cyclic nucleotide gated potassium channel 4): green, (monoallelic; Sick sinus syndrome 2, MIM# 163800) PMID:12750403 PMID:15123648
- POPDC2 (popeye domain cAMP effector 2): green, (biallelic; Sinoatrial node disorder, MONDO:0000469, POPDC2-related)
- SCN5A (sodium voltage-gated channel alpha subunit 5): green, (biallelic; Sick sinus syndrome 1, MIM# 608567) PMID:14523039
